DNA photolyase activity
Candidozyma auris, Gene Ontology annotations

Catalysis of the repair of a photoproduct resulting from ultraviolet irradiation of two adjacent pyrimidine residues in DNA.

Identifier: GO:0003913
Parent terms: is a carbon-carbon lyase activity; is a catalytic activity, acting on DNA
Aspect: molecular function
Evidence codes: IEA electronic annotation

Genes annotated directly (1):
- CJI97_004509: enables, IEA
